KLHDC10
Homo sapiens, miEAA, miRTarBase mature

microRNAs (122):
hsa-miR-1183, hsa-miR-1207-5p, hsa-miR-1233-5p, hsa-miR-1273h-5p, hsa-miR-1305, hsa-miR-149-3p, hsa-miR-15a-5p, hsa-miR-15b-5p, hsa-miR-16-5p, hsa-miR-187-5p, hsa-miR-18a-3p, hsa-miR-190a-3p, hsa-miR-195-5p, hsa-miR-221-3p, hsa-miR-221-5p, hsa-miR-222-3p, hsa-miR-2392, hsa-miR-25-3p, hsa-miR-26a-5p, hsa-miR-26b-5p, hsa-miR-296-5p, hsa-miR-299-3p, hsa-miR-302a-3p, hsa-miR-302b-3p, hsa-miR-302c-3p,
hsa-miR-302d-3p, hsa-miR-302e, hsa-miR-30a-5p, hsa-miR-30b-3p, hsa-miR-30b-5p, hsa-miR-30c-5p, hsa-miR-30d-5p, hsa-miR-30e-5p, hsa-miR-31-5p, hsa-miR-3121-3p, hsa-miR-32-5p, hsa-miR-335-3p, hsa-miR-34a-5p, hsa-miR-34c-5p, hsa-miR-3605-5p, hsa-miR-3606-3p, hsa-miR-363-3p, hsa-miR-367-3p, hsa-miR-3671, hsa-miR-3682-3p, hsa-miR-3689a-3p, hsa-miR-3689b-3p, hsa-miR-3689c, hsa-miR-372-3p, hsa-miR-373-3p,
hsa-miR-382-5p, hsa-miR-3926, hsa-miR-4325, hsa-miR-4463, hsa-miR-4482-3p, hsa-miR-4490, hsa-miR-4494, hsa-miR-449a, hsa-miR-449b-5p, hsa-miR-4648, hsa-miR-4654, hsa-miR-4662a-5p, hsa-miR-4672, hsa-miR-4696, hsa-miR-4700-3p, hsa-miR-4722-5p, hsa-miR-4728-5p, hsa-miR-4736, hsa-miR-4763-3p, hsa-miR-4769-5p, hsa-miR-5011-5p, hsa-miR-513a-3p, hsa-miR-513c-3p, hsa-miR-5197-3p, hsa-miR-5197-5p,
hsa-miR-519a-3p, hsa-miR-519b-3p, hsa-miR-519c-3p, hsa-miR-520a-3p, hsa-miR-520b-3p, hsa-miR-520c-3p, hsa-miR-520d-3p, hsa-miR-520e-3p, hsa-miR-548ac, hsa-miR-548ae-3p, hsa-miR-548ah-3p, hsa-miR-548aj-3p, hsa-miR-548am-3p, hsa-miR-548aq-3p, hsa-miR-548au-3p, hsa-miR-548bb-3p, hsa-miR-548d-3p, hsa-miR-548h-3p, hsa-miR-548j-3p, hsa-miR-548s, hsa-miR-548v, hsa-miR-548x-3p, hsa-miR-548z, hsa-miR-576-3p, hsa-miR-607,
hsa-miR-655-5p, hsa-miR-6724-5p, hsa-miR-6768-5p, hsa-miR-6773-5p, hsa-miR-6778-5p, hsa-miR-6779-5p, hsa-miR-6780a-5p, hsa-miR-6785-5p, hsa-miR-6799-5p, hsa-miR-6809-5p, hsa-miR-6868-5p, hsa-miR-6883-5p, hsa-miR-6894-5p, hsa-miR-7106-5p, hsa-miR-7150, hsa-miR-7151-3p, hsa-miR-7159-3p, hsa-miR-7703, hsa-miR-7705, hsa-miR-8073, hsa-miR-92a-3p, hsa-miR-92b-3p
